CDK14
Homo sapiens, Harmonizome dataset Kinase Library Serine Threonine Kinome Atlas

cyclin-dependent kinase 14. PFTK1 is a member of the CDC2 (MIM 116940)-related protein kinase family (Yang and Chen, 2001 [PubMed 11313143]).[supplied by OMIM, Mar 2008] (NCBI Entrez Gene Database, 5218)

Set type: kinase
Association: substrate-kinase associations from high-thorughput phosphoproteomics data
Measurement: protein phosphorylation by PSPA

Genes (100):
SPEG NCOR2 PROB1 THRAP3 EPC1 ATXN2 MICALL1 RNPS1 TBX18 RPTOR SUV39H1 CBARP CMYA5 KMT2B KIF20A MKI67 GFPT1 GFPT2 RPL23A HASPIN DTX3L PRMT2IP SIRT6 TNIP1 CHAMP1
BBC3 CREBZF PHLDB1 WIPF3 TRIP10 STRN4 LSM11 ZNF608 USP43 ZNF521 TGIF1 FLJ22184 ZNF777 PLEKHA4 CRTC1 PLEKHG2 PLEKHG5 FOXQ1 COL4A2 SRSF2 TANC2 CDC6 INO80E PPIL6 NFIX
PPP1R13L PHF3 BAHCC1 WDR4 CCDC74B CNOT12 MPLKIP ULK1 HDAC5 HDAC4 HDAC9 INF2 ZFP91 ZNF598 KLHDC4 FAT2 MTX1 UBAC1 XIRP2 LRRC1 RASL11A ZC3H12A MLXIPL TICRR AKIRIN1
SRRM1 KIF1C PPIP5K1 METTL14 MAST1 MAST2 MAST3 MAST4 CCDC86 FAM110B WIZ KIF19 CCDC74A ITPKB SRRM2 SCAF11 MORC2 REV3L CCDC9 ACVR2A PRP4K PTPN3 KANK1 TMIGD2 CDK13
